Organism: Xenopus tropicalis
Source: Alliance of Genome Resources disease annotations
Evidence codes: IEA electronic annotation

Associated genes (5):
- ccr2 (chemokine (C-C motif) receptor 2): marker via orthology, IEA based on Ccr2 (Rno)
- tbx21 (T-box 21): marker via orthology, IEA based on Tbx21 (Rno)
- tnfrsf11b (tumor necrosis factor receptor superfamily member 11b): marker via orthology, IEA based on Tnfrsf11b (Rno)
- cxcr2 (C-X-C motif chemokine receptor 2): marker via orthology, IEA based on Cxcr2 (Rno)
- ciita (class II, major histocompatibility complex, transactivator): implicated via orthology, IEA based on Ciita (Rno)

Further genes annotated to more specific terms (1):
- prtn3 (proteinase 3)

Disease: periapical periodontitis
Inflammation of the PERIAPICAL TISSUE. It includes general, unspecified, or acute nonsuppurative inflammation. Chronic nonsuppurative inflammation is PERIAPICAL GRANULOMA. Suppurative inflammation is PERIAPICAL ABSCESS.
Identifier: DOID:823
Synonyms: Acute Nonsuppurative Periodontitis; Apical Periodontitis
Parent terms: is a periodontitis; is a Periapical Diseases
Child terms with annotated genes: suppurative periapical periodontitis (1); periapical granuloma (1)
